Proteins Involved in Dilated Cardiomyopathy
Homo sapiens, Enrichr library Elsevier Pathway Collection

Set type: genes taking part in a curated pathway
Resource: http://www.transgene.ru/disease-pathways/

Genes (167):
ABCC9, ACE, ACE2, ACTA2, ACTC1, ADORA3, ADRA1B, ADRB1, ADRB2, AGT, AGTR1, AGTR2, AIFM1, AKT1, ANKRD1, ANXA6, APLN, ATP2A2, CALR, CASP8, CAV1, CCL2, CDH1, CDH2, CDH5,
CHRM2, CMD1F, CORIN, CREB1, CRP, CRYAB, CSF3, CSRP3, CTNNB1, CXADR, DCN, DGCR8, DICER1, DMD, DSC2, DSG2, DSP, EDN1, EGFR, EGLN1, EMD, ENAH, ERBB2, ERBB4, EYA4,
F2R, GATA4, GATA6, GCG, GH1, GHRL, GJA1, GNAQ, GNAS, HDAC1, HDAC2, HGF, HLA-DQB1, HTR2B, IFNB1, IFNG, IGF1, IL10, IL17A, IL6, ILK, INS, ITGB1, ITGB1BP2, KCND2,
KCNJ11, KCNN4, LAMA2, LAMA4, LDB3, LMNA, MAP2K3, MAP2K5, MAPK1, MAPK3, MAPK8, MDM4, MED23, MEF2A, MEF2C, MFN1, MFN2, MIR133A1, MIR133A2, MIR195, MIR208A, MMP1, MMP14, MMP2, MMP9,
MTOR, MTPN, MYBPC3, MYH6, MYH7, MYH9, MYL2, MYL7, MYOCD, NEBL, NEXN, NOS3, NOTCH1, NR3C2, NRG1, OPA1, PDCD1, PDGFC, PHC1, PKD1, PLEC, PLN, PPARG, PPARGC1A, PRKCA,
PRKCD, PTK2, PTPN11, RAC1, RBM20, RCAN1, RHOA, SCN5A, SGCD, SIRT1, SLC6A6, SOD2, SPP1, SRF, SRSF2, STAT3, STK4, TAFAZZIN, TFAM, TGFB1, THBS2, TICAM1, TIMP3, TLR3, TLR4,
TMOD1, TNC, TNF, TNFRSF12A, TNFSF12, TNNC1, TNNI3, TNNT2, TP53, TPM1, TTN, TXNRD2, UTRN, VASP, VCL, VEGFA, XDH
